Set: GOBP_GLUCOSE_CATABOLIC_PROCESS
Species: Homo sapiens
Database: MSigDB 2026.2.Hs, GO biological process
Description: glucose catabolic process
Exact source: GO:0006007

Members (28):
FOXK2, PKLR, ENO3, PFKM, LRP5, GAPDHS, PGK1, TPI1, PFKL, GPI, ALDOA, ENO1, PKM, ENO2, HK3, HK1, ADCY10, PFKP, TKTL1, HK2, ALDOC, FOXK1, GAPDH, GCK, PGAM1,
ALDOB, PGAM2, PGAM4
